Organism: Homo sapiens
Source: Human Phenotype Ontology gene annotations

Genes with this phenotype in their diseases (2):
- ALDH3A2 (aldehyde dehydrogenase 3 family member A2): Sjogren-Larsson syndrome (OMIM:270200, 20/21)
- CLN3 (CLN3 lysosomal/endosomal transmembrane protein, battenin): retinitis pigmentosa 101 (OMIM:621548, 1/1)

Further genes annotated to more specific terms (3):
- CYP27A1 (cytochrome P450 family 27 subfamily A member 1)
- PDGFRB (platelet derived growth factor receptor beta)
- SACS (sacsin molecular chaperone)

Phenotype: Macular dots
Yellow, white or grayish lesions in the macula that are well-defined/distinct, individual and mostly uniform in size.
Identifier: HP:0032028
Parent terms: is a Yellow/white macular lesion
Child terms with annotated genes: Hypermyelinated retinal nerve fibers (3)
